Organism: Mus musculus
Source: miEAA, miRPathDB GO Biological process mature

microRNAs (6):
mmu-miR-148a-3p mmu-miR-201-5p mmu-miR-148b-3p mmu-miR-152-3p mmu-miR-125b-2-3p mmu-miR-1960

microRNA set: positive regulation of lipid biosynthetic process
